Organism: Homo sapiens
Source: Human Phenotype Ontology gene annotations

Genes with this phenotype in their diseases (7):
- BHLHA9 (basic helix-loop-helix family member a9): Mesoaxial synostotic syndactyly with phalangeal reduction (ORPHA:157801, very frequent)
- RAB23 (RAB23, member RAS oncogene family): RAB23-related Carpenter syndrome (OMIM:201000)
- GJA1 (gap junction protein alpha 1): Oculodentodigital dysplasia (ORPHA:2710, frequent)
- NOG (noggin): brachydactyly type B2 (OMIM:611377, frequent); proximal symphalangism 1 (OMIM:185800, occasional)
- FIG4 (FIG4 phosphoinositide 5-phosphatase): Yunis-Varon syndrome (OMIM:216340, 16/18)
- PTDSS1 (phosphatidylserine synthase 1): Lenz-Majewski hyperostotic dwarfism (OMIM:151050)
- IHH (Indian hedgehog signaling molecule): brachydactyly type A1 (OMIM:112500)

Further genes annotated to more specific terms (57):
- TFAP2B (transcription factor AP-2 beta)
- INTU (inturned planar cell polarity protein)
- PDE4D (phosphodiesterase 4D)
- MECOM (MDS1 and EVI1 complex locus)
- RUNX2 (RUNX family transcription factor 2)
- DOCK6 (dedicator of cytokinesis 6)
- ZRSR2 (zinc finger CCCH-type, RNA binding motif and serine/arginine rich 2)
- MBD5 (methyl-CpG binding domain protein 5)
- DVL1 (dishevelled segment polarity protein 1)
- KMT2A (lysine methyltransferase 2A)
- TBX5 (T-box transcription factor 5)
- FGFR3 (fibroblast growth factor receptor 3)
- GDF5 (growth differentiation factor 5)
- NIN (ninein)
- NSDHL (NAD(P) dependent 3-beta-hydroxysteroid dehydrogenase NSDHL)
- RMP64 (ribonuclease MRP subunit p64)
- PUM1 (pumilio RNA binding family member 1)
- GeneID:105259599
- GMNN (geminin DNA replication inhibitor)
- MEGF8 (multiple EGF like domains 8)
- RBBP8 (RB binding protein 8, endonuclease)
- BMPR1B (bone morphogenetic protein receptor type 1B)
- FGFR1 (fibroblast growth factor receptor 1)
- COL2A1 (collagen type II alpha 1 chain)
- WNT5A (Wnt family member 5A)
- COL10A1 (collagen type X alpha 1 chain)
- RAI1 (retinoic acid induced 1)
- BMP2 (bone morphogenetic protein 2)
- KDM6A (lysine demethylase 6A)
- PUF60 (poly(U) binding splicing factor 60)
- ERF (ETS2 repressor factor)
- TRPV4 (transient receptor potential cation channel subfamily V member 4)
- PHF6 (PHD finger protein 6)
- IFT57 (intraflagellar transport 57)
- SLC26A2 (solute carrier family 26 member 2)
- PTBP1 (polypyrimidine tract binding protein 1)
- GNB2 (G protein subunit beta 2)
- PCNT (pericentrin)
- HOXA13 (homeobox A13)
- BMP4 (bone morphogenetic protein 4)
- IFT140 (intraflagellar transport 140)
- FGFR2 (fibroblast growth factor receptor 2)
- EIF2AK3 (eukaryotic translation initiation factor 2 alpha kinase 3)
- KMT2D (lysine methyltransferase 2D)
- ERI1 (exoribonuclease 1)
- ATP6V1B2 (ATPase H+ transporting V1 subunit B2)
- TOP2B (DNA topoisomerase II beta)
- ROR2 (ROR family WNT receptor 2)
- SRCAP (Snf2 related CREBBP activator protein)
- MYCN (MYCN proto-oncogene, bHLH transcription factor)
- MIR17HG (miR-17-92a-1 cluster host gene)
- PTH1R (parathyroid hormone 1 receptor)
- VAC14 (VAC14 component of PIKFYVE complex)
- POLA1 (DNA polymerase alpha 1, catalytic subunit)
- IGF2 (insulin like growth factor 2)
- LMNA (lamin A/C)
- HOXD13 (homeobox D13)

Phenotype: Aplasia/Hypoplasia of the middle phalanges of the hand
Identifier: HP:0009843
Synonyms: Absent/hypoplastic middle phalanges; Absent/small middle finger bone of the hand; Absent/underdeveloped middle finger bone of the hand; Aplasia/hypoplasia of middle phalanges; Aplastic/hypoplastic middle phalanges; Hypoplastic/aplastic middle phalanx
Parent terms: is a Aplasia/Hypoplasia of the phalanges of the hand; is a Abnormal middle phalanx morphology of the hand
Child terms with annotated genes: Short middle phalanx of finger (57); Aplasia of the middle phalanx of the hand (8)
